# optic choroid

Organism: Danio rerio
Source: Alliance of Genome Resources curated wild-type expression
Aspect: zebrafish anatomy

A portion of tissue that contains the choroid vasculature. It lies at the back of the eye.

Genes expressed here (1):
- crim1 (cysteine rich transmembrane BMP regulator 1 (chordin-like)): (Larval:Protruding-mouth, RNA in situ) PMID:30979021

Further genes annotated to more specific terms (15):
alx4a alx4b crip2 csf1a csf1b defbl1 ednrba gbx2 icn ltk nrp2b pnp4a s100t sox10 tfec

Identifier: ZFA:0005229
Synonyms: choroid
Parent terms: is a anatomical entity; is a portion of tissue; part of posterior segment eye
Child terms with annotated genes: optic choroid vascular plexus (1); tapetum lucidum (14)
